# HIST1H4I

Organism: Homo sapiens
Source: miEAA, miRTarBase mature

microRNAs (2):
hsa-miR-34a-5p, hsa-miR-335-5p
